GOBP_TACHYKININ_RECEPTOR_SIGNALING_PATHWAY
Homo sapiens, MSigDB 2026.2.Hs, GO biological process

tachykinin receptor signaling pathway

Exact source: GO:0007217

Members (9):
- TAC4 (tachykinin precursor 4)
- TACR1 (tachykinin receptor 1)
- GRK2 (G protein-coupled receptor kinase 2)
- TAC1 (tachykinin precursor 1)
- GNAQ (G protein subunit alpha q)
- TACR3 (tachykinin receptor 3)
- TAC3 (tachykinin precursor 3)
- TACR2 (tachykinin receptor 2)
- GRK5 (G protein-coupled receptor kinase 5)
